LRRTM4
Homo sapiens, miEAA, miRTarBase mature

microRNAs (7):
- hsa-miR-1297
- hsa-miR-1305
- hsa-miR-205-5p
- hsa-miR-26a-5p
- hsa-miR-26b-5p
- hsa-miR-4465
- hsa-miR-6868-3p
